# sluggish WBPhenotype:0000646

Organism: Caenorhabditis elegans
Source: WormEnrichr library Phenotypes WormBase 2018
Set type: genes associated with a phenotype

Genes (222):
aex-6, aha-1, alg-1, alh-6, apl-1, ard-1, asd-2, avr-14, bus-5, C13B9.2, C23H3.5, C36E6.2, C36H8.1, C47E12.2, capg-1, car-1, ccar-1, cel-1, cfim-2, che-3, clec-119, clk-2, clpp-1, clr-1, clsp-1,
coq-1, cst-1, cst-2, cyp-13A8, daam-1, dab-1, dpy-10, dpy-30, dyf-3, eat-1, eat-2, eat-3, ebax-1, ebp-1, ect-2, egl-10, egl-18, egl-19, egl-23, egl-30, egl-38, egl-45, emc-2, epg-5, epn-1,
F10E7.9, F47B7.2, F56F11.4, fat-2, fat-3, fbxb-41, fkh-2, frh-1, gakh-1, glp-1, glr-1, gob-1, gro-3, gsa-1, gtl-2, hda-2, his-72, hsp-90, ins-6, ire-1, jph-1, kbp-1, kin-2, ldb-1, let-331,
lev-11, lin-66, lron-9, marc-2, math-21, math-50, mau-4, mau-5, mau-7, mau-8, mdf-2, mdt-10, mdt-22, mdt-28, mec-1, mec-10, mec-12, mec-14, mec-15, mec-18, mec-2, mec-3, mec-4, mec-5, mec-6,
mec-7, mec-8, mec-9, mlc-2, mop-25.2, mrp-5, mtm-3, myo-3, myrf-1, ngn-1, nhr-40, nhr-49, npp-2, npr-25, npr-3, nrf-6, ntl-4, orc-2, pcdr-1, pcyt-1, pdi-2, pdp-1, pek-1, pid-3, pmt-1,
ppfr-4, pry-1, puf-9, rab-3, rack-1, rars-1, rfth-1, ric-4, rnr-1, rpb-12, rpl-35A, rpm-1, rps-12, rsp-7, sams-1, sams-2, sams-3, sams-4, sand-1, sec-8, set-16, snb-1, snfc-5, srt-4, ssp-32,
ssp-36, suox-1, sup-42, syd-2, syd-9, T07E3.2, T14B4.19, tba-4, tmem-39, tnt-2, toca-2, tpst-1, trpp-8, tsr-2, ttc-17, twk-18, unc-100, unc-101, unc-103, unc-108, unc-113, unc-117, unc-120, unc-125, unc-14,
unc-15, unc-16, unc-2, unc-25, unc-27, unc-30, unc-31, unc-33, unc-36, unc-38, unc-40, unc-43, unc-44, unc-45, unc-46, unc-47, unc-49, unc-50, unc-53, unc-54, unc-55, unc-60, unc-62, unc-63, unc-64,
unc-65, unc-68, unc-70, unc-73, unc-74, unc-75, unc-78, unc-79, unc-80, unc-82, unc-86, unc-87, unc-94, unc-95, unc-98, usp-5, ver-4, vgln-1, vhp-1, W09G12.8, wts-1, Y49E10.21
